# Disorder of skin and subcutaneous tissue NOS

Organism: Homo sapiens
Source: Enrichr library PheWeb 2019
Set type: genes mapped to variants associated with a trait
Resource: http://pheweb.sph.umich.edu/

Genes (39):
ACAP2, ADGRA3, AFF3, AGO2, AKAP17A, CATSPERG, CDH12, CFAP46, DYRK2, EGFLAM, FFAR4, FSTL4, FZD10, GDNF, HS3ST5, ITGA9, KCNJ3, LPP, MALRD1, NCAM2, NR4A2, PDCL3, PHF14, PJA2, PPP1R2,
PRDM1, RBP4, SFRP5, SLC45A2, SLFN12L, SLFN13, SMCO2, SMURF1, TCERG1L, TNNT3, UST, VWC2, WWOX, ZPBP
